TECPR2 (Homo sapiens): relations recorded in curated interaction databases

TECPR2 interacts with CCR2 (IntAct/BioGRID) [PMID 28298427]; DNAJB5 (IntAct/BioGRID) [PMID 28514442]; GABARAP (IntAct/BioGRID) [PMID 20562859]; GABARAPL1 (IntAct) [PMID 20562859]; GABARAPL2 (IntAct) [PMID 20562859]; HNRNPL (BioGRID) [PMID 28611215]; HSPA8 (BioGRID) [PMID 33961781]; MAP1LC3B (IntAct) [PMID 20562859]; MAP1LC3C (IntAct) [PMID 20562859]; NUDCD3 (IntAct/BioGRID) [PMID 28514442, 33961781]; PPM1A (IntAct/BioGRID) [PMID 28514442, 33961781]; RAB5A (BioGRID) [PMID 34079125]; RIGI (BioGRID) [PMID 32513696]; TRIM67 (BioGRID) [PMID 36215168]; VIRMA (BioGRID) [PMID 29507755]; VPS16 (IntAct/BioGRID) [PMID 28514442, 33961781]; VPS18 (IntAct/BioGRID) [PMID 28514442, 33961781]; VPS33A (BioGRID) [PMID 33961781]; VPS41 (IntAct/BioGRID) [PMID 28514442, 33961781]; YTHDC1 (BioGRID) [PMID 34048709].